regulation of alternative mRNA splicing, via spliceosome (GO:0000381)
Rattus norvegicus, miEAA, GO Annotations indirect mature

microRNAs (4):
- rno-miR-144-3p
- rno-miR-187-3p
- rno-miR-29a-3p
- rno-miR-451-5p
